Organism: Mus musculus
Source: miEAA, GO Annotations indirect mature

microRNAs (16):
- mmu-let-7b-5p
- mmu-miR-1927
- mmu-miR-1933-3p
- mmu-miR-19b-3p
- mmu-miR-301b-3p
- mmu-miR-329-3p
- mmu-miR-3473c
- mmu-miR-3572-3p
- mmu-miR-362-3p
- mmu-miR-466f-3p
- mmu-miR-466i-3p
- mmu-miR-466m-3p
- mmu-miR-466o-3p
- mmu-miR-467f
- mmu-miR-669f-3p
- mmu-miR-7b-5p

microRNA set: cannabinoid receptor activity (GO:0004949)
